Curated Gene Ontology annotations of one organism
Evidence codes: ISS sequence or structural similarity

mitochondrial inner membrane (cellular component, GO:0005743)
- MT-CYB (Cytochrome b): located in, ISS

Organism: Mustela itatsi
